Organism: Homo sapiens
Source: GenCC gene-disease validity submissions

Genes (1):
- MSMB (microseminoprotein beta): limited (autosomal dominant, PanelApp Australia)

Disease: prostate cancer, hereditary, 13
Identifier: MONDO:0012758
